microRNA: mmu-miR-686
Species: Mus musculus
Database: DIANA-TarBase v9

Targets supported by HITS-CLIP (5):
- Ube2d2a (ubiquitin-conjugating enzyme E2D 2A)
- Cluh (clustered mitochondria homolog)
- Tmem70 (transmembrane protein 70)
- Prkar1a (protein kinase, cAMP dependent regulatory, type I, alpha)
- Prex1 (phosphatidylinositol-3,4,5-trisphosphate-dependent Rac exchange factor 1)
